pantetheine-phosphate adenylyltransferase activity
Arabidopsis thaliana, Gene Ontology annotations

Catalysis of the reaction: ATP + pantetheine 4'-phosphate = 3'-dephospho-CoA + diphosphate.

Identifier: GO:0004595
Synonyms: ATP:pantetheine-phosphate adenylyltransferase activity; phosphopantetheine adenylyltransferase activity
Parent terms: is a adenylyltransferase activity
Aspect: molecular function
Evidence codes: IBA biological aspect of ancestor; IDA direct assay; IEA electronic annotation

Genes annotated directly (1):
- COAD (4-phosphopantetheine adenylyltransferase): enables, IDA PMID:12860978; IDA PMID:18621975; IEA; IBA
